# ZBTB11

Organism: Homo sapiens
Source: Harmonizome dataset JASPAR Predicted Human Transcription Factor Targets 2025
Set type: transcription factor
Association: target gene-transcription factor associations predicted using known transcription factor binding site motifs
Measurement: association by computational motif search

zinc finger and BTB domain containing 11.  (NCBI Entrez Gene Database, 27107)

Genes (2500):
H4C15, SLC39A13-AS1, PRR20E, CERS6, H3C7, ZFPM1, ARHGAP9, MTA2, POLK, SRGAP2, ZBED1, DHRSX, H2BC4, UBL4A, MIPEP, RIMBP3C, RIMBP3, LIN9, NDUFAB1, CSNK1D, H3C13, GDF7, HOMER3, ZNF384, MMP28,
ARHGAP1, SBSN, XKR6, POLR2J3, LY75-CD302, RNASEH1, ZKSCAN5, CHTF8, DERPC, CYBC1, PRDX5, ZNF83, SNRPD2, UBE2M, CGGBP1, USP19, ST20-MTHFS, HDGFL3, MEN1, DCUN1D2, USP32, RAVER1, MED12, SERPINI1, PDCD10,
CTDSPL, PLCXD1, MCL1, TWF2, REPS1, CNKSR3, RBM14-RBM4, TBPL2, PRKRA, IZUMO4, CYP27C1, SPAM1, PPIC, LZTS1, GRID1, MPC1, CYREN, GTF2H3, EIF2B1, OTUD5, TSSC4, MRPL41, SEC14L1, UBE4A, SCAF1,
TXN2, ALYREF, PHF23, ZNF395, GPR137, CHCT1, VPS26C, BTBD1, PRR23A, MRPS22, MTMR9, MCM7, ALPK3, CX3CR1, TPGS1, NFKBIE, SLC25A14, RIPK2, PAQR7, NCAPG, SLC38A1, FAM110C, TWF1, KCND3, GALNT18,
SMIM1, DBI, ATP5PF, TNNI3, PRPS1L1, SMG5, TMEM79, S100A9, RUMY1, TELO2, SLC25A44, SHANK3, TBL3, SOS1, GPRC5B, SPATA17, FAM174C, ING4, LTK, PEX6, ACAA1, PJVK, KDELR2, CSF3, NANOS1,
TCF7L2, MOB3A, TIGD2, FAM13A, PWWP2A, TMEM229A, BCOR, MSX2, MYO1E, GDNF, BCKDK, ACBD3, VSX1, ETV3, DRD1, PCDH1, SOCS1, KCNH8, TDRP, TSTD1, RPL15, SHOX2, TUG1, HJURP, AFG1L,
E2F8, CSRP1, C1QTNF5, SHD, H2AC11, FBXO36, WDR27, TP53RK, BOLA2B, ENO3, ERP44, ZNF655, CDK11B, WDR25, ZNF197, CCAR2, BIRC6, QNG1, ARMH4, EIF6, PRKAG1, UBE2N, SCO2, PTK2B, TNFRSF10D,
SNRPB, TAF1, ATG3, PIK3R4, NIPAL2, ZNF547, LYPLA2, RSPH3, CD63, SLC49A3, RPS20, AAGAB, CHAMP1, CFAP298, CFAP298-TCP10L, COG8, PTPN23, CHST14, RNF141, SLC25A15, CCZ1B, TRIM5, OR56A3, AP2S1, CST3,
TVP23C-CDRT4, PINX1, INA, ZNF598, NPW, PRSS36, DUSP9, ZNF496, RNF168, ZFP36L1, SMARCC1, SLC9D1, EXOSC7, HNRNPC, ARGLU1, FBXW4, NSMAF, HTR1D, ARPC3, IER2, STX10, TRPC3, NLRP3, RNASEH2A, POLR3A,
DCAF16, SLC25A37, SLC60A2, SEL1L3, SDR39U1, CHIC2, FADS6, GSKIP, ATG2B, NKAPD1, PPP4R3A, TNPO3, FBXL16, PLPPR3, QPCTL, LAMTOR3, BCL11B, IDH3G, ABHD16A, PTRHD1, DENND6B, CYB5R3, KCTD11, SYT3, GNG7,
RAB2B, CCNE2, PHTF2, ADAMTS7, ARHGAP39, NANOS3, TBC1D8, CNOT11, GDPD5, NAIF1, SLC25A25, SLC48A1, MAP4K5, FLT3LG, ZNF205, ENOX2, ZNF274, RNF14, FOXM1, TULP3, ZC3HAV1L, CCDC51, TMA7, CENPX, ERBB3,
TUBA1B, PSMC3IP, LRRC8E, MXRA7, MSI1, EFTUD2, AFDN, GNL1, DNMT3A, KLRG1, GMPPA, CERT1, TMEM44, PDPK1, MCM6, GMIP, TUBGCP3, TBX2, DLGAP3, P4HA2, ESX1, ZNHIT6, VGLL3, MMAB, TOP3B,
GDAP2, KANSL1, BACE1, PRODH, FBXL14, KIF21A, NT5C1B-RDH14, NEUROG1, RPS6KA2, ABCB4, GSPT1, MORC2, OCIAD2, PCLO, PPP1R3E, NXPH2, TRPM6, ARX, WAPL, DGCR6L, WDR46, ZFP92, YWHAB, EOMES, FEM1C,
TTF2, NAPSA, MRPS34, PLK2, ZNF41, MBOAT7, PLPP5, GLMN, RAP1GDS1, RAP2B, FGFRL1, RORA, TTC14, PIDD1, WDR82, COPS9, KYAT1, ZNF787, UBLCP1, ATP13A1, CDK11A, PSMC5, CAAP1, WARS1, HAUS6,
ARHGDIA, RBM34, SEC11A, CPSF7, SDHAF2, LZIC, NMNAT1, NELFE, SKIC2, LRIG1, ZNF485, TINF2, ARID4A, CKS1B, SHC1, CDK13, PIGC, PGAM5, ADAMTS4, ZBED8L, CTC1, NRAS, DELE1, CAGE1, POLDIP3,
NUP58, PRPF4, CDC26, SIRT6, ANKRD24, DTD1, KBTBD4, ARPC4-TTLL3, IL17REL, AP4M1, LENG8, TMEM250, DCLRE1C, KHDC4, TIMM10, ENO1, PIGA, MRPL53, ATP6V1G2, ZNF778, LARP4B, MRPL54, PIK3R2, DIAPH3, EVC2,
ZBTB48, CLHC1, NAT9, SLC38A12, SECISBP2, RPRM, HSPH1, SCGB1C2, USF1, ASXL2, PIK3C2A, NUCB2, NBPF11, IPPK, ZNF497, SOAT2, TPRA1, AURKAIP1, NUDT5, NT5C2, ASB7, GALP, DAZ3, DAZ1, MAGEF1,
BMP2K, XPO6, SMCO4, DUSP13B, VPS11, ISYNA1, SPPL2A, DRC4, TMEM147, CPLANE2, OVCA2, ZNF250, KCNJ11, PPP6C, PER2, TSR1, ATP2A3, ERCC3, MRPS18B, FAM53B, TRPT1, RIC8A, BET1L, ALG10B, RNF138,
FZD10, ZNF595, SNAPC5, TMEM87A, UBE2Z, ZMYND8, BICDL2, APBB2, ZPR1, CFAP119, USP33, ENTHD1, ANK1, PSTK, NARS1, FBXL6, PRR23C, PIGM, PHYH, ANKS6, RPS11, ZBTB34, ACTMAP, GORASP2, SMIM44,
CBFA2T3, OSBPL11, CHERP, DPF1, SAR1A, LMNTD2, ZDHHC21, ZBTB6, CXCL14, RAB40B, NHERF1, GBA2, SRSF4, FBXW7, CCNT1, TM2D1, EIF4A3, BCLAF1, BCAT1, STK32A, ZZZ3, NKD1, MDH2, CTTN, GLT8D1,
UBE2D3, CISD2, ZNF284, WDR83OS, SHROOM1, PTPN18, DIS3, GOLGA3, MGAT4A, WDR59, SNIP1, CDC25B, CENPB, ZNF181, ZNF682, AMDHD1, TTYH2, RIMS2, LONP1, CATSPERD, RRS1, EIF3G, FBXO46, TFF2, DNAJB9,
KCNMB3, KLK6, EPG5, PIH1D2, SLC6A20, E2F7, CHRM4, PDIA3, VAX2, RNF103-CHMP3, POLGARF, SH3GL1, MCM9, KPNA6, PPEF1, OSBPL8, KIF6, ARHGAP30, FSCN2, CENPO, DXO, GPANK1, FBXO5, ENDOV, ANKRD13D,
PATZ1, DEAF1, TUBB, ANKRD37, SETD1B, TMTC1, RABAC1, AKIRIN1, SPG11, CCPG1, PIERCE2, TM9SF1, CIB1, LRRC20, MAMDC4, ABI1, FAM110A, TOX4, GRM1, SPNS1, AMOTL1, FARSA, MIEN1, ITGB1BP1, METRN,
ENKD1, CELSR3, DOP1B, TRAPPC10, KPNA4, RNF170, MARK2, HCLS1, CHPF, TIPE1, ALDH3B1, DDX59, MXI1, SLC35H1, LBX2, METTL1, ZNF275, UBR7, GON7, TRAPPC2, OFD1, SLC27A3, CTAG1A, CEBPE, NT5DC2,
RUMY2, PLPP7, RNASE7, UNC93B1, CFAP97D1, ZNF799, ZNF443, HPCAL1, PSME3, PIK3CA, PRSS51, MPPE1, DMWD, ETV1, APH1A, DPY19L2, CDKL4, DYNLRB2, PFN4, RGL4, MPG, TWNK, SMIM15, TCEA3, GUCY1A2,
PPP2R3C, FBXO32, SND1, CDKAL1, CALY, COMP, VPS37C, ETF1, PRICKLE1, BAG5, RASL11B, SCYL1, KCNG1, OSTF1, ZNF728, TMSB15C, CFAP53, LAD1, SRGAP2C, CDK17, BAD, DYNLT1, ICA1L, DHX15, ARPC5,
ABO, FOXD4L6, USP2, SEPTIN11, H2AX, TFR2, CARMIL2, ZFP57, ZNF442, BECN2, CCDC85B, CARS1, PEAK1, HECW2, PFDN6, ZNF142, TOGARAM1, INHBB, MSANTD2, NUP210, FAM120A, SPIN3, TFF1, PSMC4, SNX7,
BCLAF3, SESN2, POLA1, VHLL, VPS33B, SPINK2, NCK2, PTPN1, RARRES2, MKX, ADCY4, KCNN4, CHORDC1, IKZF1, GRIN2A, ANKRD34B, KRI1, RC3H1, USP6NL, CDK5RAP1, ATG13, KPNA3, BAZ1A, VWA5B2, ZNF318,
ELMO1, TSPAN32, CCDC167, FRMD4B, TMEM130, DPYSL3, SLC25A21, HOOK3, SELENOK, ZNF319, MMP11, MYBPC2, ESRP2, PLEKHA4, CREBRF, ESAM, PSD2, KIF26A, ZNF461, MLXIPL, SIAH2, SLC35G5, LGALS9C, IGFBP7, COL4A4,
COL4A3, CEP43, CYTH3, PIGW, TPTEP2-CSNK1E, MMACHC, CIAO3, AK1, APBA1, COL8A2, PALS1, CPNE1, CDC34, AUP1, HARBI1, GFPT1, MEGF11, YIPF7, SFRP1, KDM1B, TPMT, CIMIP2A, GRID2IP, PPY, FEM1B,
FBF1, LONRF1, NUP188, SOWAHB, DOLK, LRRC45, ANKRD13B, USP45, KLHL21, GRM8, SEC14L3, HIGD2A, AP4B1, FERD3L, NOP16, MAJIN, SYT7, STARD13, ARMCX5-GPRASP2, RSF1, METTL24, CLCF1, WBP2, DHCR24, PRPF38B,
MON1A, MDK, CHRAC1, PIK3CB, NGF, CNBD2, DUSP4, GOLGA8A, DPEP3, ZCCHC24, PRICKLE2, STX5, TNS1, NHSL3, ANKRD50, FTL, YWHAZ, DCST2, DCST1, KIF13B, CLIP1, CCDC13, SPATC1L, FAM81A, PDHX,
GAS6, DACT3, H2AC19, ZNF281, RASL11A, PTMA, ZNF367, EDNRA, NCAPG2, PAGE1, MTLN, ZNF74, PHC2, TUBA1C, HOXA10, HOXA10-HOXA9, TAF9, AK6, SRRM5, TIAL1, AMT, ELOVL7, SYF2, FIBP, GCN1,
EME1, ATAD2B, FABP5, EIF2S2, SUPT4H1, ZSWIM9, SLX4, TIGD7, SH3BP5L, DPM2, LCMT2, NGEF, ANKRD54, HAT1, SRFBP1, PFAS, RCAN2, LNP1, TOMM70, BTN3A3, TIMM13, MAPK13, TRMT112, FBXW9, FAM89A,
PCM1, ZNF141, KCTD10, UBE3B, NTNG2, GAK, TMCO4, GAR1, SERINC5, TADA3, CYB561A3, CREB3L4, CFAP57, MRPL20, TIMMDC1, YBEY, MCM3AP, RPS19, MIMS1, RNMT, EDC3, JMJD6, PPID, MAPK8IP3, KATNIP,
TP53BP2, POLR2J2, POLR2J, CNOT3, SCRN3, CIRSR, CMTR2, KLHDC3, TUT7, ZNRD2, OR4C11, ZKSCAN7, GATAD1, ZNF239, TMEM68, CSNK1G3, ZNF419, YIPF2, TIMM29, KIAA0825, ZDHHC6, RHBDF1, LENG1, DARS1, DACT1,
MTIF3, EMC8, TRIM8, RHBDF2, YIPF3, ZNF470, TUBGCP6, HERC4, RBM22, TPRG1L, FYTTD1, FBXO33, MTERF4, FAM219A, POLDIP2, VMA12, ADAT1, NUP160, EGR1, RABEPK, AGRN, GPR35, KRT19, SMU1, TMEM127,
RSPRY1, PSME3IP1, PTGES2, TRIM27, CPTP, INTS11, GAB4, DDIT4L, USP51, RFC4, FAM25G, IFNGR1, TOR4A, WDR35, MARK3, METTL18, PTAR1, FAM91A1, KICS2, OTUD6A, RPL32, DBR1, CLINT1, COMMD2, TBKBP1,
IFT46, KLHL25, FAM162B, TOR1A, AKAP10, TMEM216, RALY, ZNF513, FANK1, DHX32, MT3, LAMTOR1, TOMT, HPS5, ST6GAL2, UBL5, FBXL12, KDELR3, PABPC4L, KRIT1, SPOUT1, LRIF1, ARF4, FBLN7, RPS3A,
CCDC71, RPL34, PEX2, CHRNA5, TERB1, KLHL18, RBAK-RBAKDN, PARP4, ZNF223, TMF1, INAFM1, NSUN5, LSM4, SLAIN2, PCGF2, ANKFY1, TSFM, CCDC7, SLC25A10, NUDT12, DNAI7, COX8A, TRMT6, GFI1, SLC38A10,
POM121, KIAA1614, DNAJA1, APTX, SBDS, PIGO, NUP153, KRT12, MZF1, MRPS25, TUSC2, ANKIB1, RPL21, SHC3, BICRA, MTRF1, PAOX, SSH3, NTHL1, COPA, ACO1, CDC42BPA, SNX14, PRRG2, TCTA,
ADAMTSL2, BBIP1, TULP1, BNIP3L, HSPD1, ZNF622, NAT14, BAG1, TLE7, ZIM3, THAP5, PNPLA8, CLSTN1, BRD9, PDCD6, TRIP13, EML6, APAF1, IKBIP, WDR93, ABCC4, SLC39A11, LNPEP, CCN5, NXPH1,
RFX4, ATP6V1E2, SLC43A1, RAB35, GNRH2, TMPRSS9, SRP14, NAA20, P4HB, GLIS2, PTRH2, CCT6B, POLR2I, MAGEC2, CCNC, ATG2A, SH3RF3, INPP5E, CDH17, TMEM201, HYKK, KIF5B, NIT1, PFDN2, PTPN9,
CPAMD8, SMYD2, TIMM10B, ARFIP2, EDF1, ZNF224, CBX3, HNRNPA2B1, LRRC47, ATP13A4, UNC13D, TMA16, RBMXL3, ZDHHC1, REX1BD, KIF18A, METTL15, TOMM5, ACAD9, CLN8, PPP1R1A, UQCR11, FZD7, CCRL2, LLPH,
STK24, TMEM223, EML3, DSCAML1, EEF2K, BCL10, TMEM70, ELOC, EIF4A1, AKAP5, PVALB, MNT, MKRN1, GTF3C4, AK8, DOCK6, TMEM234, SEPHS2, RNASE11, SUPT16H, GARRE1, PPM1B, OTC, RPGR, CATSPER3,
CCDC6, CSTF2, BBLN, SMUG1, TMEM61, PDF, KRTAP11-1, TMEM82, CDK9, PPP1R12C, ZNF816-ZNF321P, NDUFAF6, COLEC12, PLEKHD1, SH2D3C, ZNF512, TMEM54, NCAPH2, ZNF283, PWWP2B, DOCK11, BANF1, EIF1AD, AXIN1, MFGE8,
NCOA2, AGPAT5, CORIN, KCNQ5, TMEM120A, EVA1C, MRPL24, CALR3, DNAAF3, WDR44, LTV1, EPDR1, ANKRD33B, LINC02854, ZC3HC1, CNMD, TMPPE, GLB1, SCAMP1, RAB5C, GPR148, USP48, POLR2A, RIPK4, EP400,
PPP1R3F, RAB3IP, CD2BP2, EXOC8, FAM181B, CD6, H2AB2, POTEM, POTEH, ERGIC1, CAPN9, UBTD2, DNAI1, CD164, MDC1, EP300, USP12, USP21, DBNDD1, GARIN5B, PEBP4, SCN11A, TMBIM4, VCP, PPP3CB,
ARHGAP17, MASTL, TSNAX, GATAD2B, HTR7, ZNF212, RSPO3, USP25, CNGA1, PDCD7, ZNF148, PRKAA2, PLPP3, AQP7, UPP1, ACADL, DDX28, CCDC9B, ZBTB2, TSHZ3, SURF4, CPSF3, TEC, CHURC1-FNTB, MLXIP,
ZNF707, TRIM7, ZNF302, NID1, MRPS35, FAM9A, LARP1, SCARF2, PARS2, CYP8B1, RASSF10, GLIPR2, ANTKMT, WDR86, RNFT1, TRAPPC12, PRSS12, PHAF1, STOX2, ARHGEF6, EMSY, VPS39, PPFIA3, ARRB1, MCOLN3,
NKX6-3, MANF, TMEM198, GCAT, ZNF473, VRK3, EFCAB14, POC5, PDSS1, PCDH12, CNOT1, PLIN4, SERPINB5, ZNF782, TPR, DRAP1, ODR4, SLC30A6, HDAC10, DPEP2, SELENOH, IBA57, PEX26, ECE1, PALS2,
ZNF559-ZNF177, TMEM106A, SELENOO, PECR, ANKRD10, PPP1R10, AGA, RNF38, SLTM, AZIN2, SPICE1, RGS19, OPRL1, ORAI3, ATP2A1, COPG2, CSRNP2, INTS14, ZNF684, SERPINA12, CCDC90B, ARID3A, TAGAP, SNX19, ALG3,
EEF1AKMT4-ECE2, EEF1AKMT4, TTC9, ZFP28, ZNF785, THUMPD3, KNOP1, DAXX, CHD1, AKAP17A, PLPP2, RBMY1D, CASP4, CSNK1G2, PDGFD, ZNF256, ETV6, YARS1, SLC44A3, MIOS, SGO2, ZRANB2, TMEM161B, SRXN1, ZSCAN23,
ARPIN-AP3S2, TIMM22, COMMD10, SEPTIN1, SEMA5A, PSMA5, SNRPG, PEAR1, LAIR1, MOGAT3, CHADL, ITGB2, ZNF517, MT2A, CBR4, GPSM1, CILP2, UTRN, ATIC, ANXA11, DERL2, NOL8, CD47, ARL6IP1, LINGO4,
NCS1, WDR1, ARHGAP27, DCTN4, TMX2, NCKAP1, ALS2CL, SLC25A6, FZD8, LGR4, RAB12, VPS36, RAP2A, FAHD2A, NDUFC2-KCTD14, TRPV4, TLCD5, UCHL5, CCL21, HOXA7, EME2, LYSMD3, SKIC8, ANKS3, IVNS1ABP,
DNAAF8, GAS1, MUS81, TIRAP, CADPS2, TMEM14B, FNBP1, FOXD2, FBH1, CCDC136, FBXO9, NOP14, GRK4, SLC33A1, COG1, PEF1, LHX1, RSL24D1, TRPM2, SIPA1, SLC25A52, BMP6, ELOF1, CCDC92, CLDN7,
EMD, CT45A8, PLA2G4D, KRTCAP2, TRIM46, PSMB10, MTRR, CFAP90, CALB2, RET, HS3ST5, TTC1, ELL, LRIG3, LDB2, FCHSD1, SPANXN4, ZNF454, GATC, NOP2, RNF40, ACSS1, MCAT, TMEM134, ABCB10,
OTUB1, MPZ, CHD7, PRKCSH, MAD2L1BP, CXCR2, PITPNM3, ESS2, PABPC1, SNAI1, NOM1, AGER, FRMD1, GALNTL6, TRPV2, GPR143, SHROOM2, PTBP3, SCAF4, LAPTM5, TTC9C, HNRNPUL2, FYB2, PRKD3, ZNF841,
ZNF432, TMEM132D, KLHL9, POU5F2, PCDHA4, FOXD4, SNRK, EVA1B, GALK1, KIF2A, MTUS1, CHMP4B, PTGES3, CACNA2D4, CERS4, COA8, REL, SH2B3, GPX1, MAPK12, VPS37B, NMRK1, ALCAM, ATXN2L, ELFN1,
PCDHA6, HSPA9, MSANTD4, KPNB1, TGOLN2, RTN1, ARPP19, PTPRM, UPF3B, PANX1, ZGPAT, SHROOM4, COX7A1, GNA13, VCPIP1, CENPS-CORT, PDS5A, IFFO1, ZFP41, TMX3, CCDC102B, SMAD2, FXYD3, INTS4, DUSP8,
ASTN2, SCUBE1, BCKDHB, DQX1, CUL2, ACAP3, WDR43, MAFG, FHAD1, LVRN, VPS29, MTMR10, TMEM243, SPTLC1, TCAF2, NAA60, ZNF597, S100A4, S100A3, TMEM179B, AP2M1, ABL1, TAS1R1, TANK, HMX3,
TMEM190, SV2B, IPO9, EGFLAM, CHCHD10, SNRPD3, GUCD1, ATP1A4, ITGAD, POMK, RRAGC, PIP4P1, LETM1, CCDC87, CCS, BMERB1, UBL7, PLEKHG4B, IPO13, GUCA1ANB-GUCA1A, ETS2, PTGR3, TKFC, PRRT1B, SYT12,
MAPK1, CYP4V2, CHD8, CYBA, PASD1, HOXD9, SMOX, ABRA, B3GALNT2, PAPOLB, PLA2G15, SCN4A, PLA2G6, ORAI1, INO80C, CENPP, HOXC9, AMIGO1, OTULIN, BEGAIN, SUSD1, DAZAP1, HS3ST1, PTGIR, GPHRA,
EPOP, CHST9, ERP29, MYO9B, HAUS8, CTSH, SLC25A47, DDHD1, RCHY1, PCNX3, YLPM1, SLC16A6, MMP1, BPY2B, SRRM2, RDH10, BPY2, TMEM74, OLFM1, SIK3, LRP2, SPIDR, TRERF1, BLM, CERS1,
P2RY8, HS3ST6, PLGLB2, TRARG1, PTPN7, LATS1, KIRREL3, INSYN2A, TMEM160, USP5, KMT2B, NDUFB6, AAMDC, MYBBP1A, LRP5, KCNH1, INHBE, MTERF3, EIF3A, NFIL3, CIMIP3, NEFH, ULK3, EIF3J, B3GNT5,
TMED4, H2AC1, TCEAL6, CTSO, TBCC, MAP4K2, EPC2, AKIRIN2, MAP6D1, ATP5MG, APLP2, NFXL1, PCGF3, EPB41L3, SLC2A13, BCS1L, MAGED4, PRAF2, HSPA12A, SPIN2B, ZNF790, TTC4, B3GALT1, SLC35G4, BTBD2,
AIDA, POLR1B, APPL2, LBX1, CD8B2, ADAMTSL4-AS2, POLR3K, SNRNP25, GATA6, PDK3, PRTG, ARHGEF5, DTX1, CYP2U1, FSCN1, ZDHHC3, KIF1C, PNMA8B, AP3M1, ADRM1, UBTF, UGDH, MAEA, HLX, OXTR,
GUF1, PGPEP1L, TM7SF2, VMA22, SACK1H, DNLZ, TACR1, TIAM1, FRAS1, POLR1A, TBC1D4, RNF7, CA13, IARS2, RBIS, TSGA10IP, ALKBH4, LRWD1, RRP1B, AMBRA1, LYPD2, FBXL13, ARHGDIG, TPT1, ZNF280C,
WBP1, PMAIP1, IL11, RSRC1, SLC71A1, FCHSD2, ACOX2, THAP8, WDR62, SMIM23, CDC20B, NHLRC1, NUP133, RAB43, GLRX2, ASPH, TMEM121, GNB4, TSPAN12, TNFRSF10A, NCAPD3, THAP6, WDR47, ZNF821, TBC1D14,
PHF14, TSEN34, COLEC11, NSMF, PTPN6, KCNQ3, SIX4, TMEM171, PGM2L1, MMS19, SSBP4, OR4F17, ERVMER34-1, SPDYE10, GREB1L, MAPRE2, LAMA4, GABRB1, PCCA, SRARP, SCAI, MYOZ3, SRP9, ATAT1, NCOA3,
FGF19, HINT2, LRRC3, FOXD3, NAF1, LEPROT, GPR153, RASSF2, CLIC6, SCMH1, MT1A, PPP2R2C, FOXL2, GLRA2, CHIT1, CETN2, NSDHL, NUDT4B, SCGB1D1, FNDC4, METAP2, TMEM35B, CDKN2D, SYNE1, SLC12A5,
SLC7A14, LMBR1, ARF3, ASPHD1, RAI1, MED16, PBRM1, MBD1, UTP3, ADCY5, PRIMA1, PHF10, BST2, MOCS1, SKIL, PRSS53, YTHDC2, RSPO1, SIM2, ACVR2B, SFRP5, SMIM14, GIT1, STX1B, ST6GALNAC4,
CCDC8, CPNE2, LAMTOR2, SALL1, NSUN7, ZNF425, ZNF398, SDC1, EXOC5, ESF1, UPF2, NKX3-1, DENND2C, LRRC58, MICU2, SSTR3, OBSL1, NOTCH2NLB, CCDC102A, ADD2, RRBP1, TP53BP1, FOXB2, SLIT3, METAP1,
CNPY2, DNAJC27, PHLPP2, KIF13A, ZNF45, SCAMP3, ITGA8, RING1, GDF3, NUBP2, ADGRG6, NOL9, PRAMEF19, PRAMEF18, KIF26B, HNRNPDL, DRC11, PGR, NDUFA2, FYCO1, MAGOHB, SHISA6, ZBTB9, MKNK1, MOB3C,
SLPI, TMEM179, PNO1, TAF7, BLACAT1, OLFM2, CEP55, RPAP2, TTLL10, FOXL1, DAGLB, IMPDH2, RHOT1, FAHD2B, SAMHD1, CNTN4, ZNF37A, CNTNAP3B, FMO5, SH3PXD2A, LRRC8C-DT, GNPDA1, POMGNT2, SOST, JPH1,
APIP, SLC25A23, MYO6, ZKSCAN2, CADPS, ELMO3, LHFPL1, THAP11, RIPOR3, JUN, CACNG1, ANO6, TOX, H2BC15, ANAPC10, ARHGEF25, DLX4, DCAF4, FOSL1, SYTL4, CNGA3, DSTYK, BEX2, SYNC, EPB41L4B,
ACKR1, C2CD2L, SLC30A7, ARAP2, TMEM208, SSH1, UBXN11, FLT4, APOM, BAG6, SBNO2, ZNF717, TSG101, ZNF865, FIZ1, HPS1, TOPAZ1, TFCP2, LRRC61, ZNF226, GTSF1, NUDCD3, KLHDC4, EIF2S1, ATP6V1D,
CHMP1A, SPATA33, LTN1, SF3A1, METTL14, CES2, CIAO2B, PPIL1, FAM168B, BLOC1S6, UBFD1, EARS2, VPS52, RPS18, MANBAL, SCAMP2, TOMM6, CCDC73, ZNF26, ZNF222, ARIH2, ABHD8, UBP1, VPS13B, PSME4,
CRADD, GNL2, SLX9, ARID3B, ZNF558, MBD3L1, ACTR3C, PSMA8, ACBD5, SLX1A, SLX1B, RNFT1-DT, CCDC25, YRDC, UBE2G2, DNASE1, UBXN2A, TBX6, BRF2, PPME1, SH3GLB2, NOL11, PIKFYVE, PAX6, PRPF19,
RNPS1, VPS4B, TBP, ASCC2, POFUT2, TBC1D22A, CTDP1, ZNF551, FZR1, MRPL47, NDUFB5, PKIB, SERINC1, CCDC174, GPATCH8, GFM2, NSA2, SUMO1, SLC35A2, TM2D3, EDEM2, CCNQ, MYBPHL, UBOX5, FASTKD5,
MAP3K7, B3GAT3, SOD2, APOBR, DDTL, LRRC8A, BAG4, RPL37, ZNF594, TENT5A, ZDHHC4, GDF15, ZNF862, RSL1D1, GCNT7, SPTY2D1, MAU2, ZNHIT2, PHKB, PDCD11, ATP5MK, UBE2Q1, MOCS3, SHOC1, PURB,
SUN5, MBD5, WRNIP1, CIAO1, IFT22, TLE6, PDE12, RBM23, TLCD1, IFT57, RABL2B, TRAPPC6B, NCBP3, CHUK, HNRNPH1, POLR3H, VEZF1, DPYSL2, PNMA2, MCRS1, PRPF40B, RIN1, ESYT3, LMO1, PSMB1,
MUC2, CNIH3, ZFP62, R3HDM1, ZRANB3, RAPH1, JKAMP, L3HYPDH, RAB3GAP2, UGGT2, TECPR1, ITM2C, ARPC1A, XPO4, ZNF18, ELP6, MYCBP, MIS18BP1, MEIG1, TUFM, VTI1A, SUPT20HL2, NELFCD, TM9SF4, PSMD13,
SIRT3, ARSL, RIPPLY3, PIGN, DRC2, ARHGDIB, RYR1, ZNF780B, MED29, DCHS1, ASAP2, CYP4F2, ADAMTS10, SLC25A17, FRA10AC1, MTPN, EIF3CL, TRIM35, SYNRG, ZNF132, SPRYD3, ARHGEF7, FYRD1, MTCH1, MEIS2,
FXYD2, ERO1A, ADAM28, ZNF888, CYB561D1, UBE2L5, ANKRD2, ZNF761, ZNF28, WASHC2A, WASHC2C, SMCR8, ARMH3, TMIGD2, KIAA1958, GSTM4, LMAN2, ATP6V0D1, FASTKD4, OPRD1, TFRC, DDRGK1, SLC66A3, FRG1, KIF9,
CHMP2A, CTDNEP1, RGL3, HARS1, BMF, YME1L1, RAB8A, PAPOLA, DCP1B, USP36, TTC17, GNG3, KLHL20, SLC20A2, CMTM6, KMT2E, PPM1E, SACK1E, TIMM23B, KRTAP5-4, ADAM17, CYSTM1, KTI12, NDE1, PER1,
MARF1, RABGEF1, NTPCR, HDDC2, ZNF35, ORC4, PSCA, ESRRA, LAMB1, RPS27L, ABCA1, WDR17, DPY19L1, EXOC1, NAT8, SEC22B, CD69, SNRPB2, RPS6, BUB1, ERN1, RGS5, UBXN4, EPHB6, DISC1,
SHC2, PTPRG, PIP4K2C, CEP57, NEDD4, TAOK3, STK4, TUBB6, ADAMTS6, PGAM4, SNAPC4, KEAP1, PARP11, UTP6, TMEM185A, LMNB2, PSG5, TRIM44, LDB3, SENP7, CCDC106, DERL3, TYW2, PLGRKT, CYP2S1,
PPM1M, CARD9, XRN2, DPP7, ZNF773, TYK2, PNMA6E, PSMB3, GALNT15, CHRFAM7A, ASZ1, ARHGEF1, ELAC1, TRMT10B, NPC1, LSR, PHYKPL, SIPA1L1, CKS2, EIPR1, PEX11B, MRPS18A, GTSE1, ALPK1, TIFA,
SNX30, MXRA8, GADD45B, AIFM2, DNAAF11, PAH, UQCC4, ZSCAN29, THOC7, HEATR6, TBCA, EIF4B, NCKAP5L, MMADHC, TTLL1, POLR3D, PSG11, VPS26B, KNTC1, TRIM4, PRR23B, TRIM43, STOML2, SLC15A4, RANGAP1,
MYLIP, NXT1, SYNJ1, ALG14, LAX1, RBM15, TRAF7, POU2F2, TRAPPC4, RPS25, RB1, YTHDF2, IGF1R, TNFSF13, RNF41, PHB2, EMG1, CCNH, CTAG1B, GNPTAB, ARHGAP19, KRT28, VPS16, PRDM5, RNF121,
XNDC1N, XAGE5, NEURL1B, TCEA1, KDF1, ZC3H12D, TPP2, ADAM10, SLC35E1, SLC30A9, ACD, AMIGO2, MISP, PEX11A, UGT1A6, PSMC6, KLF9, TSPYL6, PSMB4, LYPD6, FOXO3B, YTHDC1, RGL2, ZNF816, CCER1,
EXOC3L2, CARS2, MAGEB10, NPHP4, ADORA2A, OST4, SRRT, NDUFB9, CXCL16, SLC41A3, TBCB, RPRD2, TAF5L, URB2, QRICH2, TATDN1, MED31, CHMP5, VDAC2, UNKL, GAD2, PLRG1, ZBTB33, PSG9, ZNF611,
UBE2L3, SNX25, CSTF3, MAT2A, KIRREL2, GAL3ST4, MAN1C1, CCNI, SRD5A1, NSUN2, UBE2E1, ERGIC3, PSMA7, SS18L1, CD93, MROH1, TRPC4AP, COPS3, JAK1, GPS2, LSM1, GPR68, PRPF31, RGS14, PCDHGA7,
RSPO4, TBCEL, GMDS, TIMP3, NCSTN, GJB7, LEO1, SPSB3, CEP135, HSPA13, RNF212, CENPE, DDX56, OASL, UCP3, SFT2D3, PPP1R27, GALC, CGB2, ZNF814, ZBTB17, RBBP8NL, SLC15A1, SPHK2, RPL18,
EEF1A2, ZNF676, CD34, PTP4A2, EXOC2, TM4SF1, TTC31, CCDC142, CLTA, HUS1, BCL2A1, PNPLA3, RUVBL2, TTC21A, RSPH10B, PLEKHA8, MAGEA9B, SEC16A, PRKRIP1, DNAH17, TMEM59, NPPC, EPN1, CDRT15L2, GLTP,
PPM1K, ZFAND6, ZNF354C, KHDC1, EPPK1, VSTM2A, DMRTA2, FOXH1, DGAT1, LYPD5, PXMP2, MT1E, RPS6KB2, SPACA5, ZNF502, NLRP4, TFDP3, GPRC5C, EXOC4, ZNF490, METTL26, WASL, DTWD1, FAM227B, PLCB2,
ZNF124, FOXR1, CD1E, SLC7A8, KITLG, VAV2, SIRT1, PPP1R15B, SENP3, IMPA1, STEEP1, STAT5B, SCN3B, ITFG2, DUOX2, DUOXA2, ZNF276, CNTN3, TRIM65, NDUFA10, SAXO2, EFL1, GOT1L1, COL16A1, SNRPA1,
RNF187, HMG20B, ARFGEF1, DPAGT1, UBE2V1, MPLKIP, CHID1, GFOD2, AKAP9, CAPRIN1, WBP11, TTC9B, HSF1, CYP1B1, BOP1, WEE2, SIDT1, PLSCR1, RPS6KA3, FHOD1, WIPF1, SNAPC2, IMMT, CABP1, WDR48,
TTC8, UBE4B, PAWR, DEFB130A, DEFB130B, ZNF764, SPESP1, ZNF316, SEC22C, ZNF560, MRPS5, GSAP, RBM4B, CCDC14, PPM1F, MARCHF11, MEOX2, NDUFA9, AKAP3, KRT6C, ZDHHC5, GLRX5, TIMM21, ABLIM1, SLC29A3

Link: https://ncbi.nlm.nih.gov/gene/27107
